Gene list: negative regulation of cytokine production involved in immune response
Species: Homo sapiens
Database: Harmonizome dataset GO Biological Process Annotations
Description: Any process that stops, prevents, or reduces the frequency, rate, or extent of cytokine production contributing to an immune response. (Gene Ontology, GO_0002719)
Link: http://amigo.geneontology.org/amigo/term/GO:0002719
Set type: biological process
Association: gene-biological process associations from curated gene annotations
Measurement: association by literature curation

Genes (19):
ANGPT1 APOA1 APOA2 BCL6 BST2 FOXP3 HMOX1 IFNA2 IFNB1 IL10 IRAK3 JAK3 LILRB1 TGFB1 TGFB2 TGFB3 TNF VSIR XCL1
